GO term: negative regulation of cell proliferation involved in kidney development
Species: Gallus gallus
Database: Gene Ontology annotations
Description: Any process that stops, prevents or reduces the frequency, rate or extent of cell proliferation involved in kidney development.
Identifier: GO:1901723
Synonyms: down regulation of cell proliferation involved in kidney development; down-regulation of cell proliferation involved in kidney development; downregulation of cell proliferation involved in kidney development
Parent terms: is a negative regulation of cell population proliferation
Regulates: negatively regulates cell proliferation involved in kidney development
Child terms with annotated genes: negative regulation of glomerular mesangial cell proliferation (2)
Aspect: biological process
Evidence codes: ISS sequence or structural similarity

Genes annotated directly (1):
- FLCN (folliculin): involved in, ISS

Further genes annotated to more specific terms (2):
- BMP4 (bone morphogenetic protein 4)
- BMP7 (bone morphogenetic protein 7)
